GOCC_MANNOSYLTRANSFERASE_COMPLEX
Homo sapiens, MSigDB 2026.2.Hs, GO cellular component

mannosyltransferase complex

Exact source: GO:0031501

Members (8):
PIGM PIGV DPM3 PIGX DPM2 POMT2 DPM1 POMT1
